Organism: Homo sapiens
Source: ChIP-Atlas target genes
Method: ChIP-seq peaks within 1 kb of the transcription start site, averaged over public experiments; at most 1,000 genes are listed

Genes ranked by mean peak score (1000):
BMF, PXMP2, POLE, ARID3A, JARID2, RNF121, LOC100133315, NT5C2, E2F4, MTRNR2L2, TPRA1, FZD1, MTRNR2L8, AMN1, GPR137, UBE2I, BAD, RELA, NUDT3, MRPL28, TSKU, PPP3CB, TIGD5, EEF1D, CBX3,
HNRNPA2B1, STRBP, DAGLA, LOC100289561, CELF3, SLC39A10, PUSL1, ACAP3, SMARCD3, EEF1A1, DICER1, SNX15, RPL17-C18orf32, RPL17, XPO7, MAP3K1, B4GALT5, ALDH18A1, PIAS3, DTNB, RNF187, BNIP3, EPC2, SLC25A25, NAIF1,
DDX17, NRL, RHBDD3, EWSR1, DCAF11, SYNGR2, SSNA1, ANAPC2, TAF6, CNPY4, SEPTIN7, DLX4, RBPJ, KEAP1, KMT2A, NUP153, AP3S1, RPL32, GPAM, ORMDL3, TBL3, OGFOD2, CWC25, ZSWIM6, RBM42,
TMEM9, ANGEL1, WDTC1, FANCD2, CDCA7, ACOT2, NOC4L, DDX51, EIF4G2, CCDC86, PREPL, ADPGK, WASF1, USP42, OSTC, PRUNE2, MGAT5, CAMKMT, UCKL1, ATXN1L, LPIN2, CDC40, PHF5A, ACO2, RPS6KB2,
PREX1, TRMT2A, RANBP1, RPL27, HES1, LPIN1, ARRDC4, ACTB, SLC35E1, PHF7, BAP1, RIOK2, UBE2F, FTCDNL1, RHOQ, ATP6V1E2, PPIL4, AVPI1, ACOX3, LSM14B, ZBTB40, TRMT44, TFPT, PRPF31, NUP214,
SDE2, PLD6, PIK3CD, HAUS5, MAP3K14, RMND1, DCPH1, RAN, OXNAD1, DPH3, TMEM63C, RNF166, TBC1D5, VWA5A, MRPL55, HSPE1-MOB4, HSPE1, HSPD1, CEP43, RLF, CTU2, VMAC, NDUFA11, RANBP2, PDE4A,
GSE1, POLR2J3, KMT2B, CIC, SPATC1L, ASPSCR1, TNK2, CHMP4B, RAD23A, DNM2, BOD1, CDK12, ZFP1, SIRT6, ANKRD24, CCDC85B, PES1, DENND1A, SSU72, KCNAB2, AP2B1, TXNIP, GTF2H3, EIF2B1, RRP1,
SMG5, RGPD2, RGPD1, TMEM208, FBXL9P, AASDH, CTDP1, ZNF76, TRIB1, RFX1, AP4E1, ITPK1, ARID2, LONP1, CATSPERD, CIITA, G0S2, MRM3, GLOD4, ZDHHC5, GTF3A, RAPH1, SEPTIN9, MTHFSD, MSMO1,
SPTLC1, ITFG2, RPL9, LIAS, CLPB, CHAMP1, EGR1, NKIRAS1, RMDN3, GZF1, RNF139, POMZP3, UBR4, IFRD2, COXFA4, GSPT1, KPTN, ITGB2, SOX12, VEZT, FGD6, UQCC4, LMBR1, B3GALNT2, VGLL4,
SMARCD2, UBAC1, HPS4, AHI1, SRSF11, SPHK2, KLRC2, FBXW7, POM121, WDR74, PEX10, CLASP2, PHF13, HNRNPL, SRRD, COMMD1, MTFP1, GSK3B, PAWR, RPL18, ZCCHC3, USP36, GEMIN7, NOP9, DHRS1,
HSP90AA1, TMEM70, ZSWIM7, PDE7A, CELSR3, AOPEP, BRAF, GUK1, CTCF, NR1D2, HNRNPD, MVK, LARS2, TPT1, RRM1, TTC19, CCDC59, VPS37B, SKIL, ANKS1B, PPP2R3B, AHCY, MET, ZNF106, TIGD1,
EIF4E2, ZNF721, PIGG, TRMT61B, CCT4, STK17A, SEMA3C, KDM7A, DRAP1, C11orf68, MORF4L1, GATAD2A, JOSD1, RBAK-RBAKDN, RBAK, WDPCP, MDH1, MAGOH, PPP3R1, MYRIP, MRPS14, MAGOHB, ZNF891, ZNF10, GABARAP,
USP9X, EIF4A1, PKNOX1, CSRNP1, COLEC12, SAMD1, TRIAP1, DHDDS, KLHL12, THAP12, GVQW3, ZFAND2A, UBR1, RTRAF, FAM149B1, ECD, GBA1, SNX1, C1D, RYBP, CHD1L, RRAS, CCDC124, NAA40, PGS1,
PMAIP1, WDR1, PAFAH2, PNKD, ATOH1, SMARCA4, WHR1, NR4A1, MTCH2, DXO, ZFYVE28, CFAP99, ODAD1, AP2S1, MC1R, KLRC4-KLRK1, KLRC4, WDR53, FBXO45, RIN1, COQ8A, ENTPD5, BBOF1, MIDEAS, AP5S1,
MKNK2, PURB, EIF3E, RNASEH1, H6PD, WASF2, INKA2, PHF12, EHD1, COPS7A, LRRC40, ZCCHC4, DDX20, PANK4, CAPN15, GMDS, ESYT2, TM9SF3, HES4, JOSD2, RTF2, NR2F2, STAU1, TTC16, PTRH1,
ACOT1, SMAD3, DHRS13, OPA3, ZC3H3, ZDHHC3, EXOSC7, LDHA, BZW1, ZBTB21, RPLP2, NXF1, UPF3A, FKBP5, CAPRIN2, ZDHHC17, GCLM, GTF2I, UNK, COX5A, NEUROG3, RPIA, QTRT2, CCDC191, RCE1,
SIVA1, RPS8, FDXR, RCOR3, SP2, GSR, FAM53B, UIMC1, SLC45A4, SSBP2, ZNF296, ST3GAL2, APTX, TMUB2, FAM222A, JAKMIP1, ZFPL1, CYP1B1, CDCA5, SYNGR4, FEM1A, NDUFA10, CABIN1, USP49, H3-3A,
SCNM1, LYSMD1, FRYL, PRKAB2, RNF227, AIRIM, ODC1, POR, OGDH, SLC25A33, DDX42, CCDC47, GTF2H4, NAMPT, VPS37C, IPO11, MRPL45, RNF138, RBBP7, THEM4, FBXO31, CCDC107, MAPK8, KIF3B, ZNF576,
IRGQ, HINT3, UBB, GIGYF1, NDC80, METTL4, MAST2, PXT1, PRELID2, KCTD20, GET4, ZNF444, BIRC6, SPTY2D1, SPRING1, RNFT2, TRPM7, ZNF268, AMZ2, NCBP2AS2, NCBP2, ALDOA, HMGB1, MRPL38, BTRC,
TFAP2A, ABI2, SIK2, STK32C, CPN2, MBD2, C2, GAN, AMD1, NOLC1, CSNK1G2, GOLGA5, SF3B5, YIF1B, SNX25, ZNF335, MFN2, LANCL2, SERTAD3, SIRT2, NFKBIB, SH2B1, MAP2K1, CALCOCO1, TRIM37,
RANBP9, PACS1, PINX1, SLC25A28, RPGRIP1L, FTO, PALLD, FOXN3, SRRM2, RAB8A, CREM, RPL6, LRRC27, PRKACA, ZNF554, PSKH1, MAPK8IP3, MAPKAPK5, SLC35F5, C1orf159, VPS37A, CNOT7, AURKAIP1, MED23, USPL1,
RNPS1, BDP1, MAP3K7, MCL1, NUCKS1, CDK19, AKAP1, KLF15, IBA57, SRF, AXIN2, THRAP3, PNPLA8, DUSP5, PEMT, PSMD8, NPAS4, RNF7, REV3L, CFAP410, ZC3H18, CXXC1, RFESD, FSCN1, ZNF26,
PIGU, NDUFAF6, BLOC1S5, SNX17, NFX1, EIF2B4, TCF3, ARID5B, PCBP2, GARIN5A, EMC10, CD55, CDC25C, TSPAN4, SP1, SET, GPSM3, SSR3, MEX3B, DLC1, BCAS2, BHLHE40, SH3GL1, PTMA, PRPF6,
PTPN13, NDUFV1, KDM1A, COQ2, TUFM, TCEA2, PSTK, SMCHD1, ZNF687, EVI5L, PTPN11, UBE2S, MTCL1, TUBGCP6, TPR, ODR4, EEF2, UFSP2, ZNF410, ZNF593, C1orf232, MIB2, TJP2, RBM23, MTREX,
DHX29, PPP4R3A, LRCH4, FBXO24, PGRMC2, AKAP10, PER3, RAD18, SKIC2, NELFE, IFRD1, DHX8, TRIM28, CCDC146, POLR2J, ACAD9, SESN1, USP34, ASNS, UBE2N, DYNLT2, ERMARD, REL, USP4, PGBD4,
EMC7, TLE1, HIBADH, HNRNPDL, KDM2A, DCLRE1B, AP4B1, MAP1LC3B, FBXL18, APOLD1, ISCU, P2RX6, TRMT5, SLC38A6, HSPA9, SENP8, MYO9A, SNX12, NUP93, WIZ, DLGAP4, SERP1, EIF2A, JUND, CMIP,
SRPRA, ATF6, USP32, FAM53C, SRI, SAYSD1, SMAD5, PWP1, PARP2, DEGS1, COG3, IPO13, TMEM115, DNAJC11, ETV4, POLR2M, ENOPH1, SMARCAL1, PPP6R1, ANTKMT, EIF4H, BANP, NVL, DUSP14, SIRT1,
MDM4, CBX2, AAMP, SAMD4B, ING4, ACTR1A, EPB41L1, UBA52, GTF2IRD2B, RAB8B, SETD3, HOMER1, CCNK, COPS8, ERBIN, CDC14B, CRK, MRPL4, LARP1, WDR4, TBX6, ZNF524, FIZ1, RNH1, ATP9B,
MAF1, KIAA0319, GPKOW, LHX4, PAK1IP1, C6orf52, SP3, ANKS6, XPO6, RSF1, DDX23, MVB12A, HILPDA, DIAPH1, ECH1, SCAP, PARP1, EIF2S2, ZC3H11A, POLR3E, STX18, NME1-NME2, NME1, FBRS, DUSP6,
SLC7A2, AAMDC, FOXO3, TTI2, RMND5A, POGZ, HEY1, DCAKD, PRKCSH, ODAD3, DDX18, FLOT1, GOLGA1, CHLSN, RBM17, PPP5D1P, CALM3, PTPN1, MAPK6, INSM1, MAPRE1, ASB6, SUPV3L1, GRHL3, UBFD1,
EARS2, DDX5, PRCC, TRAPPC3, ALKBH7, PTK2, PDK3, AIG1, CFAP97, DSTYK, TSNAXIP1, RANBP10, MED20, BYSL, DYRK1A, ATP2B1, TMEM222, PPP1R3E, MT2A, GARS1, ZCWPW1, MEPCE, MKRN2, KAT6A, LSS,
CISD3, LMNA, SLC25A3, TBC1D22A, DNAJB12, XPNPEP3, ST13, SPAST, RNF103-CHMP3, METTL23, JMJD6, KAZALD1, RPS5, PSEN2, PPP2R5A, RTL10, PA2G4, GNB1L, ACSL1, SEC13, RBM15B, NUDCD1, STAG1, CACYBP, TGIF2,
TOM1L2, TCF25, DRC3, GPBP1, NCOA7, VAV2, KANK2, ZNF628, TMTC4, FBXL19, INSIG1, TBL1X, SLC39A13, INTS9, HMBOX1, ARHGEF17, BICDL1, DDX49, COPE, ARL8B, TRMT61A, SETD5, LOC102724594, U2AF1, RNF43,
ELMOD1, MRPL2, KLC4, FMNL3, SIRT4, EIF1, SUFU, ATP5MC3, USP37, CNOT9, C19orf48P, MTCP1, CMC4, BRCC3, RNF19A, KDM3A, TMEM201, STIP1, LCORL, YTHDF2, BCL2L11, ATG16L1, MIB1, SS18L1, PSMA7,
VCL, ZNF354A, MXI1, ATG2A, KIF15, KIAA1143, SLC25A16, TEAD1, PARP16, MTA3, ERI1, CALR3, C19orf44, FBH1, DNAJB2, ANKRD16, CEP57L1, SYT7, SLC4A2, FOXN2, LCOR, XRCC6, DESI1, TMEM170A, SLC25A40,
DBF4, LIMA1, BRWD1, TGIF2-RAB5IF, STAT3, PRPSAP1, PABPC1, HNRNPU, FRG1, ICE1, GPR39, TMEM14B, PMEPA1, CCDC150, NCBP3, CCDC88C, ADK, RAB30, ABHD2, TSC2, NTHL1, KLF6, EIF2S1, ATP6V1D, CAPRIN1,
COQ7, OSBP, CDK11B, SDK1, EHBP1, SPECC1, EGR2, TSSC4, UBQLN4, LAMTOR2, NTAN1, VDAC2, RAB11B, AEBP2, PRKRIP1, DGAT1, ABCF2, CASC3, RFX7, THNSL1, TSLIG2, VCPKMT, ZNG1E, ZNF143, PMS1,
ORMDL1, PHB1, LARS1, ATAD3A, PAIP2B, EFTUD2, DNAAF19, TSFM, PRR14, SF3A3, NCAPH2, LMF2, ZFAND6, HECA, ARF4, SCAND1, NUP42, JRK, NAT10, CCNI, SMOC1, CAMTA1, DUSP1, ILF3, SIK1B,
SIK1, UNKL, PLEKHG2, ZNF341, CRTC2, WBP2, SIAH2, ERCC1, BAG3, CARM1, EGLN2, RAB5B, CEP128, NCOA3, ZFAND4, SPATA9, SLC35B1, RHOBTB3, UBC, SCRIB, EIF2D, FBXO34, RUMY3, RBM18, MRRF,
VKORC1, SUSD6, RBL1, ESR1, CCNL1, ARHGAP29, RPL8, NCOA2, GID4, ATPAF2, MATR3, NFKBIA, LUC7L2, MDC1, TUBB2A, HNRNPH1, CUEDC2, PRRC2B, ATP5F1B, DUSP2, MTF2, TRPC4AP, TIMM13, PKD1, HCFC1

Factor: KDM6A (lysine demethylase 6A)
